GO term: negative regulation of signaling
Species: Macaca mulatta
Database: Gene Ontology annotations
Description: Any process that stops, prevents, or reduces the frequency, rate or extent of a signaling process.
Identifier: GO:0023057
Parent terms: is a regulation of signaling; is a negative regulation of biological process
Regulates: negatively regulates signaling
Child terms with annotated genes: negative regulation of receptor recycling (5); negative regulation of signal transduction (1001); negative regulation of hormone secretion (26); negative regulation of synaptic transmission (13); negative regulation of Wnt protein secretion (1)
Aspect: biological process
Further genes annotated only to more specific terms: 1040
Evidence codes: IEA electronic annotation

Genes annotated directly (3):
- PPP3CB (protein phosphatase 3 catalytic subunit beta): involved in, IEA
- INHA (inhibin subunit alpha): involved in, IEA
- PTEN (phosphatase and tensin homolog): involved in, IEA
